# MicroRNA MIR199 family (MIR199)

Organism: Homo sapiens
Source: HGNC gene groups

The miR-199 microRNA precursor is a short non-coding RNA gene involved in gene regulation. miR-199 genes have now been predicted or experimentally confirmed in mouse, human and a further 21 other species. microRNAs are transcribed as ~70 nucleotide precursors and subsequently processed by the Dicer enzyme to give a ~22 nucleotide product. The mature products are thought to have regulatory roles through complementarity to mRNA. References: PMID:24643020.

Members (3):
- MIR199A1 (microRNA 199a-1)
- MIR199A2 (microRNA 199a-2)
- MIR199B (microRNA 199b)

Identifier: HGNC group 1722
Parent terms: subgroup of MicroRNAs (MIR)
